Organism: Homo sapiens
Source: Orphanet rare diseases and associated genes

Associated genes (1):
- MARS2 (methionyl-tRNA synthetase 2, mitochondrial): disease-causing germline mutation(s), PMID:22448145

Disease: Autosomal recessive spastic ataxia with leukoencephalopathy
A rare, genetic, autosomal recessive spastic ataxia disease characterized by cerebellar ataxia, spasticity, cerebellar (and in some cases cerebral) atrophy, dystonia, and leukoencephalopathy.
Identifier: ORPHA:314603
Parent terms: is a Mitochondrial disorder due to a defect in mitochondrial protein synthesis; is a Neurometabolic disease; is a Autosomal recessive spastic ataxia; is a Rare syndromic intellectual disability without multiple congenital anomalies/dysmorphic syndrome
